Organism: Schizosaccharomyces pombe
Source: Gene Ontology annotations
Aspect: molecular function
Evidence codes: EXP inferred from experiment; IBA biological aspect of ancestor; IDA direct assay; IEA electronic annotation

Genes annotated directly (1):
- uba1 (ubiquitin-activating enzyme E1): enables, EXP (has input ubi4) PMID:23416107; IDA (has input ubc4) PMID:25165823; IDA PMID:25918164; IDA PMID:28552615; 3 more

GO term: ubiquitin activating enzyme activity
Catalysis of the reaction: E1 + ubiquitin + ATP--> E1-ubiquitin + AMP + PPi, where the E1-ubiquitin linkage is a thioester bond between the C-terminal glycine of Ub and a sulfhydryl side group of an E1 cysteine residue. This is the first step in a cascade of reactions in which ubiquitin is ultimately added to a protein substrate.
Identifier: GO:0004839
Parent terms: is a ubiquitin-like modifier activating enzyme activity
